microRNA set: positive regulation of macrophage derived foam cell differentiation (GO:0010744)
Species: Rattus norvegicus
Database: miEAA, GO Annotations indirect mature

microRNAs (1):
rno-miR-30a-5p
